Organism: Mus musculus
Source: Enrichr library MGI Mammalian Phenotype Level 4 2024
Set type: genes associated with a phenotype
Resource: http://www.informatics.jax.org/

Genes (30):
Grn Rabgap1 Plg Il6 Timp2 Ppargc1a Per2 Pyy Serpine1 Papss2 Lep Mfsd12 Lpo Trim31 Socs2 Npy5r Ids Ndufs4 Crh Mecp2 Per1 Bad Gnas Fgf21 Ghr
Adamtsl2 Npr2 Zmpste24 Htr4 Cbx2

Gene set: Abnormal Body Weight MP:0001259
